Organism: Homo sapiens
Source: Enrichr library Rare Diseases GeneRIF Gene Lists
Set type: genes associated with a disease
Resource: https://www.ncbi.nlm.nih.gov/gene/about-generif

Genes (28):
ACADM, ARG1, ASL, ASS1, CA2, CA5A, CPS1, ELP1, GAMT, GATM, MCCC1, MCCC2, NAGS, OTC, PPARA, PRMT7, RET, SLC13A3, SLC22A6, SLC25A13, SLC25A15, SLC25A2, SLC25A29, SLC6A8, SLC7A7,
SPINK1, SVEP1, UMPS

Gene set: Urea cycle disorders
